Organism: Caenorhabditis elegans
Source: Gene Ontology annotations
Aspect: biological process
Evidence codes: IBA biological aspect of ancestor; IEA electronic annotation; ISS sequence or structural similarity

Genes annotated directly (2):
- R74.7 (Putative tRNA (cytidine(32)/guanosine(34)-2'-O)-methyltransferase): involved in, ISS; IEA
- Y92H12A.5 (tRNA (32-2'-O)-methyltransferase regulator THADA): involved in, IBA

GO term: tRNA nucleoside ribose methylation
The process that results in the modification of the sugar of a nucleoside in tRNA at the 2'O position.
Identifier: GO:0002128
Parent terms: is a tRNA methylation
Child terms with annotated genes: wobble position ribose methylation (1)
